# GLI1

Organism: Homo sapiens
Source: miEAA, TransmiR Transcription factors precursor

microRNAs (2):
hsa-mir-29b-1 hsa-mir-29a
